Organism: Homo sapiens
Source: Harmonizome dataset HMDB Metabolites of Enzymes
Set type: metabolite
Association: protein-metabolite associations by manual literature curation
Measurement: association by literature curation

Genes (34):
CD36, APOA1, PNLIP, P4HB, MGLL, SLC27A1, APOE, DGAT1, CPT1B, PNPLA4, LIPC, LIPE, MOGAT2, CEL, APOC3, MOGAT3, APOB, CPT1A, PNPLA3, APOA5, CPT2, APOA4, CES1, LIPA, PNLIPRP2,
LIPG, MOGAT1, PNLIPRP1, CETP, PLB1, LIPF, LPL, MTTP, DGAT2

Gene list: TG(20:3n6/24:1(15Z)/20:3n6)
Link: http://www.hmdb.ca/metabolites/HMDB53821
